TBX4 (Homo sapiens): relations recorded in curated interaction databases

TBX4 interacts with NR3C1 (BioGRID) [PMID 31182584]; NUP43 (BioGRID) [PMID 24927568]; SLFN11 (BioGRID) [PMID 33536335]; TENT5A (BIND/IntAct/BioGRID/HPRD) [PMID 15231748].